Organism: Homo sapiens
Source: ChEA3 tissue library, osteoblast
Content: genes co-expressed with the factor in samples of this tissue

Co-expressed genes (300):
RP11-437B10.1 DRC9 YIPF4 BORCS7 FNTA C18orf32 DYNC2LI1 IGIP ZNF283 TYW5 ARMC10 CCDC90B DYNC1LI2 KIN CIBAR1 ZFP14 CDKL3 ZNF347 BBIP1 DNAL1 UBE2Q2P2 GOLGA6L9 NPHP1 AK9 ZNG1B
NDUFA5 ZNF382 NEGR1 GGPS1 ZNF674 IFT74 ARRDC4 LYRM7 ETFBKMT CRYZL1 DNAJC21 TLCD5 KRABD5 METTL8 PCDHB1 SREK1IP1 SLC34A2 ZNF599 ZNF37A GTF2H5 RAB22A LCN15 CCDC38 FSD2 CFAP300
CCDC148 MTERF4 RMDN1 MTURN FGFR1OP2 SMIM19 HINT3 TAPT1 SEC62 AMN1 SYF2 SLC3A1 MCMDC2 CYP2F1 PTPN2 SPAG16 CYP4F11 PSTK PIGP PYURF ZC3H8 RAB3IP NME7 ERN2 ZNF506
SNHG32 C1orf54 NLRC3 ARL14EP PPCS COX11 FUT2 PPWD1 ZNF326 SACK1A AEBP2 PCNP PPIL3 DRC8 ZNF665 COPS5 AC093826.1 NFYB MSANTD1 PTCH2 RP11-66N5.2 ANAPC16 TATDN1 WNT4 TMEM45B
ZBED11 VIL1 ZNF396 MPLKIP TMBIM7P AGBL2 ZNF677 GPR82 SEC14L3 NAPB SPIB SREK1 CNIH4 RAB21 BLOC1S2 DRAM2 ZKSCAN3 PKP4 CCDC66 LRRC34 SMIM8 CMB9-22P13.1 TMEM78 PCNPP2 ZNF585B
ZNF354B MTIF3 CDH12 SLC25A53 ANKDD1A ACYP2 LIPT1 CFAP36 PHF14 ZNF383 ZNF7 ZNF397 MAS1 KTN1 SPATA31D4 CTC-281F24.3 MOCS2 BPIFA2 ISCA1 HMGB1P17 IFT81 HIBCH RP11-58E21.1 ZNF790 LCN8
ZNF891 LRG1 OR4C3 LRRC69 ACSM2B RAB13 BTBD17 MITD1 CHCHD7 TCF23 C9orf152 AC092933.4 HMGN5 UBE2D1 EPPIN EIF3E SUGT1 PIGX UBE2B HYKK ABHD12B PLA2G2C C2orf15 MARVELD3 SIAE
KBTBD12 CTRC RP11-680E19.1 CAMLG CCDC88B XKR9 TPH2 AP4S1 ACSL6 MAB21L4 SYNJ2BP RWDD1 CLN5 OR1X1P USHBP1 ZNF280D ETFRF1 ZNF197 ANKRA2 IFT20 COX6C ZNF626 BRWD3 NKAP RBIS
ZFHX3 SSX13P GOLGA6L4 RPS27L CA14 FDX1 LSM8 TSLIG1 LARP7 MYLK3 RPAIN UTP23 CABP4 RHBG OR5BD1P RPL7 RP9P RP11-526D8.7 CTB-159G17.3 MTRES1 POLR3GL LDHAL6CP CRIPT ZNF684 TMEM242
MTND2P12 PDZD7 GNG10 EFCAB11 IKZF3 BTBD7P1 ESF1 PTCRA ZNF19 FCRL3 OLA1P2 RP11-382A20.3 HES2 ZNG1A HLA-V MS4A10 GTPBP8 LAMTOR3 LRRC28 GTF2IRD2 ECHDC1 ATG5 KIAA1210 TMPRSS4 THAP6
LACC1 AC007040.11 AC016712.1 UQCRB DSCR4 DMAC2L IZUMO1 SCRN3 UPB1 RP11-467J12.4 ZNF3 PRR34 ALG13 KCNJ6 ZNG1E ORMDL1 SVIP NUBPL MTO1 PRSS27 MYCBPAP HYAL4 ERGIC2 TMC4 LYPLAL1
USP8 PARP11 C8orf44 PCSK6 SV2C PPP2R5C ZNF345 KLK2 PPIAL4G RBM47 IGHG1 GGT2P GIN1 COMMD6 PIGF ZNF546 SPACA6 IFTAP PPP5D1P LDHBP1 KLK11 RP11-380D15.2 FRA10AC1 DEMA1 PRB1

Transcription factor: ZNF585A (zinc finger protein 585A)
